Organism: Caenorhabditis elegans
Source: Alliance of Genome Resources disease annotations
Evidence codes: IEA electronic annotation

Associated genes (1):
- unc-116 (Kinesin heavy chain): implicated via orthology, IEA based on KIF5B (Hsa)

Disease: kyphomelic dysplasia, Itai-Ikegawa type
A bone development disease characterized by small thorax, bent long bones, short stature, and common facial dysmorphisms that has material basis in heterozygous mutation in the KIF5B gene on chromosome 10p11.
Identifier: DOID:0070799
Synonyms: KDII
Parent terms: is a autosomal dominant disease; is a bone development disease; is a Craniofacial Abnormalities
